Organism: Macaca mulatta
Source: Gene Ontology annotations
Aspect: biological process
Evidence codes: IEA electronic annotation

Genes annotated directly (1):
- SIX3 (SIX homeobox 3): involved in, IEA

GO term: proximal/distal axis specification
The establishment, maintenance and elaboration of the proximal/distal axis. The proximal/distal axis is defined by a line that runs from main body (proximal end) of an organism outward (distal end).
Identifier: GO:0009946
Synonyms: proximodistal axis specification
Parent terms: is a axis specification; part of proximal/distal pattern formation
